Set: snoRNA binding (GO:0030515)
Species: Danio rerio
Database: FishEnrichr library GO Molecular Function 2018
Set type: genes annotated to a Gene Ontology molecular function

Genes (20):
- bms1 (BMS1 ribosome biogenesis factor)
- bysl (bystin like)
- fbxw11a (F-box and WD repeat domain containing 11a)
- fbxw11b (F-box and WD repeat domain containing 11b)
- gar1 (GAR1 ribonucleoprotein)
- heatr1 (HEAT repeat containing 1)
- imp3 (IMP U3 small nucleolar ribonucleoprotein 3)
- imp4 (IMP U3 small nucleolar ribonucleoprotein 4)
- nhp2 (NHP2 ribonucleoprotein homolog (yeast))
- nop10 (NOP10 ribonucleoprotein homolog (yeast))
- nop56 (NOP56 ribonucleoprotein homolog)
- nop58 (NOP58 ribonucleoprotein homolog (yeast))
- nufip1 (nuclear FMR1 interacting protein 1)
- pwp2h (PWP2 small subunit processome component)
- rrp9 (ribosomal RNA processing 9, U3 small nucleolar RNA binding protein)
- tbl3 (transducin beta like 3)
- tsr1 (TSR1 ribosome maturation factor)
- utp25 (UTP25 small subunit processor component)
- utp6 (UTP6 small subunit processome component)
- wdr3 (WD repeat domain 3)
